Organism: Gallus gallus
Source: Gene Ontology annotations
Aspect: biological process
Evidence codes: IBA biological aspect of ancestor; IEA electronic annotation

Genes annotated directly (5):
- ABHD17A (abhydrolase domain containing 17A): involved in, IBA
- ABHD17C (abhydrolase domain containing 17C): involved in, IBA
- A0A8V0ZAK7: involved in, IEA
- ZDHHC1 (zinc finger DHHC-type containing 1): involved in, IEA
- ABHD17B (abhydrolase domain containing 17B): involved in, IBA; IEA

Further genes annotated to more specific terms (9):
RDX, EZR, MSN, EGF, NF2L, ROCK2, DTX3L, NF2, SORL1

GO term: positive regulation of protein localization to endosome
Any process that activates or increases the frequency, rate or extent of protein localization to endosome.
Identifier: GO:1905668
Synonyms: positive regulation of protein localisation in endosome; positive regulation of protein localization in endosome; up regulation of protein localisation in endosome; up regulation of protein localization in endosome; up regulation of protein localization to endosome; up-regulation of protein localisation in endosome
Parent terms: is a positive regulation of protein localization; is a regulation of protein localization to endosome
Regulates: positively regulates protein localization to endosome
Child terms with annotated genes: positive regulation of protein localization to early endosome (9)
